Transcription factor: FAM170A (family with sequence similarity 170 member A)
Species: Homo sapiens
Database: ChEA3, ARCHS4 co-expression library
Content: the 300 genes whose expression follows the factor's most closely across public RNA-seq samples

Co-expressed genes (300):
PDZPH1P, CMA1, SPATA8, DRC7, CYP4F32P, SPANXN2, CMTM2, KIT, DDX3Y, BCRP4, OPN5, UBR5, LYPD4, MTCO1P21, TPD52L3, ENPP7P1, CLEC12B, VN1R35P, TMEM38B, BOLL, WFDC3, PHF7, TTC32, PIWIL1, R3HCC1L,
FAM153A, NKIRAS2, PDCL, H2AC1, H2BC1, ANKRD7, CEACAMP1, AMZ2P1, POLD2P1, LINC00265-3P, CDK15, CCDC69, CCDC62, PIGPP3, GK2, ARHGAP9, KRT16P3, TKTL2, CBX3P6, E2F5, TMEM116, MROH2B, MTMR9, MS4A2, H2BC2P,
GOLGA8F, FXNP1, SPANXN5, TARBP1, SHCBP1L, CPXCR1, WFDC13, ADAM30, TEX19, RFPL4AP5, PRSS29P, SPATA31A6, TEX36, GOLGA8G, TSKS, TPTE2P6, ZEB2, CABYR, YBX2, H1-6, IZUMO4, ZNHIT6, DHRS7, PPP4R1L, ACTN4P1,
RPN2, TAS2R41, BOD1L2, PLEKHA1, WDR87, HDGFL1, OR1K1, PHLDB3, PFN4, CIMIP4, B3GAT3P1, ADAD1, TEX15, DPY19L2P3, GCSAML, PIGP, BCRP2, ENPP7P8, CENPP, PDHA2, OR2AI1P, MTCYBP10, LRWD1, TRIM33, IGHV8-51-1,
ZNF331, POM121L9P, SPAG9, TUBA3C, RIMBP3, ST6GALNAC2P1, HAUS2, KRT10-AS1, HMGN1P33, DEFB107A, INSYN2B, CCDC169, GRM7, EIF1AXP2, OR10G9, RTL3, TSACC, KASH5, ACMSD, HENMT1, GKAP1, SNX19, TEX13A, ADM2, NEK3,
ACTRT2, SLC25A2, DCAF8L2, TCP11, PGK2, RBMXL2, DEFB135, IFT27, ODAD1, RPSA2, MTCL1P1, SLC9A3P1, ESRRAP2, SPATA31E2P, TULP2, TUBA3D, KRT8P51, CRYGA, ROPN1B, TPTE, LDHAL6A, PTPRA, RBAK-RBAKDN, FAM47B, KRT8P5,
RSPH6A, SLC8B1, SLCO6A1, PPP1R26P2, ZNF962P, JUND, CCDC42, MARCHF10, BRDT, ZPBP, CYP4F29P, PCM1, FOXS1, RFX2, CCDC136, GOLGA8UP, AIFM3, PLAAT1, RPL23AP67, IRGC, ZNF479, SPA17, DEFB107B, SLC38A11, PCDH8P1,
OR51I1, KLHL27, FDX1P2, CCER1, PHF8, REM1, SLC2AXP1, DUSP15, VTI1BP3, CYP4F44P, ATF4P4, SPINT4, RASGRP4, EIF1P3, IGKV1D-42, OR52J2P, OR1R1, CALM1P1, UBL4B, TUBA3E, IFT122, KCNG1, ROPN1, ATP6V1E1P1, RNASE11,
EIF4A1P13, SLC66A2P1, LDHAL6B, CUBNP3, POTEJ, SNAP25, CCT6A3P, KPNA4, CERKL, FOSB, HSF5, DPY19L2, ANKRD20A5P, PAPOLB, SNTG2, PRM2, ACTG1P17, OR4A14P, USP18, IGHV3-50, ZMYND10, MOXD2P, UBQLN3, SALL4P6, ANKRD36C,
DRC11L, SLC9B1P3, NUP210L, LDHC, TBPL1, FAM218BP, TFAP2E, HEXIM1, NBPF22P, UBE2D3P1, SPATA21, TCFL5, SNX33P1, BNIP3P37, POLK, PPP1R26P4, LY6G5C, OR10AE3P, POLR2J2, GOLGA6L4, KIF2B, SRP19, CETN1, ADAM2, COX6CP5,
ANKRD26P1, TPSD1, DNAH8, HPGDS, SLC18A2, AKAP4, BBIP1, HMGN2P38, OR52J3, ATP6V1G2, CDRT4, PPP1R36, NUP50, ACTL7A, TXNDC8, CGB1, DNAH17, MGAT4D, VN1R25P, MRPL3P1, SSMEM1, SPRYD7, OR11H1, IL18R1, HAUS3,
RETREG2, RBM22P6, RIC3, GTF2IRD2P1, TEC, NATP, OR2T27, SEPTIN12, H3-4, NFKBIA, BAK1P2, ACP7, KLF8P1, ODF1, FAM229B, GPATCH1, LYRM1, CCDC110, TBC1D21, RPSAP26, CATSPERZ, CNTN5, RDH16, ROPN1L, BNIP3P11
